GO term: positive regulation of protein localization to lysosome
Species: Homo sapiens
Database: Gene Ontology annotations
Description: Any process that activates or increases the frequency, rate or extent of protein localization to lysosome.
Identifier: GO:0150032
Parent terms: is a regulation of protein localization to lysosome; is a positive regulation of protein localization
Regulates: positively regulates protein localization to lysosome
Aspect: biological process
Evidence codes: IDA direct assay; IMP mutant phenotype

Genes annotated directly (3):
- GPR137B (G protein-coupled receptor 137B): involved in, IMP PMID:31036939
- LAMTOR1 (late endosomal/lysosomal adaptor, MAPK and MTOR activator 1): involved in, IDA (part of cellular response to nutrient levels; part of positive regulation of TORC1 signaling) PMID:28935770; IDA (part of cellular response to nutrient levels; part of positive regulation of TORC1 signaling) PMID:31001086
- MEAK7 (MTOR associated protein MEAK7): involved in, IDA PMID:29750193
